Organism: Bos taurus
Source: Gene Ontology annotations
Aspect: biological process
Evidence codes: IBA biological aspect of ancestor; IEA electronic annotation

Genes annotated directly (4):
- MAP1S: involved in, IBA
- KIF21A (kinesin family member 21A): involved in, IEA
- MAP1A: involved in, IBA
- MAP1B: involved in, IBA

Further genes annotated to more specific terms (19):
APC, ARHGEF2, AURKB, BMERB1, CAMSAP1, CAMSAP2, CIB1, CKAP2, CLASP1, CLASP2, GAS2L2, HDGFL3, KATNB1, MAP2, NAV3, SPAST, SPEF1, TAOK1, TTBK2

GO term: regulation of microtubule depolymerization
Any process that modulates the frequency, rate or extent of microtubule depolymerization.
Identifier: GO:0031114
Synonyms: regulation of microtubule disassembly
Parent terms: is a regulation of microtubule polymerization or depolymerization; is a regulation of protein depolymerization; is a regulation of supramolecular fiber organization
Regulates: regulates microtubule depolymerization
Child terms with annotated genes: negative regulation of microtubule depolymerization (17); positive regulation of microtubule depolymerization (3)
